Cell cycle
Mus musculus, PANTHER Pathway, Enrichment Map gene sets

Identifier: P00013
Note: members projected from human orthologs

Genes (5):
- Ccnd2 (cyclin D2)
- Ccnd3 (cyclin D3)
- Ccne1 (cyclin E1)
- Cinp (cyclin dependent kinase 2 interacting protein)
- Rpa3 (replication protein A3)
